Phenotype: Reduced blood urea nitrogen
Species: Homo sapiens
Database: Human Phenotype Ontology gene annotations
Description: An abnormally low concentration of urea nitrogen in the blood.
Identifier: HP:0031969
Synonyms: Reduced BUN
Parent terms: is a Abnormal blood urea nitrogen concentration

Genes with this phenotype in their diseases (2):
- AVPR2 (arginine vasopressin receptor 2): nephrogenic syndrome of inappropriate antidiuresis (OMIM:300539, 2/2)
- CTNS (cystinosin, lysosomal cystine transporter): nephropathic cystinosis (OMIM:219800, 2/2)
